SUB1 (Homo sapiens): relations recorded in curated interaction databases

SUB1 interacts with AAMP (BioGRID) [PMID 35271311]; ABCD3 (IntAct) [PMID 32814053]; ABCF1 (BioGRID) [PMID 26344197]; ABL1 (IntAct/BioGRID) [PMID 25852190]; ACE2 (BioGRID) [PMID 36057605]; ACIN1 (BioGRID) [PMID 26344197]; ACTR1A (BioGRID) [PMID 35831314]; ADAMTS6 (BIND) [PMID 15893730]; ADAP1 (HPRD) [PMID 12565890]; APC (BIND) [PMID 15893730]; APP (BioGRID) [PMID 21832049]; ARGLU1 (BioGRID) [PMID 26344197]; ARHGAP20 (IntAct/BioGRID) [PMID 32203420]; ATG3 (BioGRID) [PMID 35271311]; BANF1 (BioGRID) [PMID 19759913]; BAP1 (BioGRID) [PMID 35446349]; BMI1 (IntAct) [PMID 34316702]; BNIP1 (BIND) [PMID 15893730]; BRD4 (BioGRID) [PMID 32416067]; BRD8 (BIND) [PMID 15893730]; C1QTNF2 (BIND) [PMID 15893730]; CAMK2A (BIND) [PMID 15893730]; CBX5 (BioGRID) [PMID 20080105]; CCNB1 (BIND) [PMID 15893730]; CCNF (BioGRID) [PMID 33729478, 36114006].
SUB1 interacts with CCNO (BIND) [PMID 15893730]; CDC14B (IntAct/BioGRID) [PMID 27880917]; CDC5L (BioGRID) [PMID 22939629]; CDK2 (BioGRID) [PMID 21319273, 25852190]; CDK5 (IntAct/BioGRID) [PMID 27173435]; CDK7 (BIND/BioGRID) [PMID 15893730, 36042349]; CDKN2A (BioGRID) [PMID 35271311]; CFTR (IntAct) [PMID 31324722]; CHD4 (BioGRID) [PMID 26344197, 35831314]; CHD5 (BioGRID) [PMID 26344197]; CHORDC1 (IntAct/BioGRID) [PMID 27173435]; CLK4 (BioGRID) [PMID 23602568]; COMMD1 (BioGRID) [PMID 35271311]; COMMD2 (BioGRID) [PMID 35271311]; COMMD4 (BioGRID) [PMID 35271311]; COMMD6 (BioGRID) [PMID 35271311]; COPZ1 (IntAct/BioGRID) [PMID 27173435]; CSF2 (BIND) [PMID 15893730]; CSNK2A1 (IntAct/BioGRID/HPRD) [PMID 7809103, 22113938]; CSNK2B (BioGRID) [PMID 35271311]; CSTF2 (BIND/IntAct/BioGRID/HPRD) [PMID 11389848]; CTBP1 (IntAct) [PMID 31041561]; CTNNB1 (BioGRID) [PMID 35831314]; CUL3 (BioGRID) [PMID 35563538]; DDB1 (BioGRID) [PMID 35271311].
SUB1 interacts with DDRGK1 (BioGRID) [PMID 32807901]; DDX21 (BioGRID) [PMID 35271311]; DDX23 (BioGRID) [PMID 35831314]; DEAF1 (BioGRID) [PMID 23825960]; DHX9 (BioGRID) [PMID 35271311]; DIS3 (IntAct/BioGRID) [PMID 27173435]; DKC1 (BioGRID) [PMID 35271311]; DLD (IntAct/BioGRID) [PMID 29128334]; DNM1L (IntAct/BioGRID) [PMID 29128334]; DRG1 (IntAct/BioGRID) [PMID 27173435]; DUSP1 (BIND) [PMID 15893730]; ECI2 (IntAct) [PMID 29426014]; EFTUD2 (BioGRID) [PMID 28515276]; EGFR (BioGRID) [PMID 28065597]; EGR1 (BIND) [PMID 15893730]; EIF1AD (BioGRID) [PMID 35831314]; EIF1AX (BioGRID) [PMID 26344197]; EIF2S2 (BioGRID) [PMID 26344197]; EIF2S3 (BioGRID) [PMID 26344197]; EIF3F (BioGRID) [PMID 31527668]; EIF3I (BioGRID) [PMID 26344197]; ELAVL1 (BioGRID) [PMID 19322201]; EMC1 (BioGRID) [PMID 27342126]; EMC2 (BioGRID) [PMID 27342126]; EMC7 (BioGRID) [PMID 35271311].
SUB1 interacts with EP300 (BioGRID/HPRD) [PMID 11279157, 19570987]; ERCC8 (BIND) [PMID 15893730]; ESR2 (BioGRID) [PMID 29509190]; EZH2 (BioGRID) [PMID 36517590]; FAN1 (BioGRID) [PMID 27432908]; FBP1 (BioGRID) [PMID 32041737]; FBXW7 (BioGRID) [PMID 33658012]; FGF1 (BIND) [PMID 15893730]; FGFR4 (BIND) [PMID 15893730]; FLII (BioGRID) [PMID 35831314]; FN1 (IntAct/BioGRID) [PMID 19738201]; FOLR1 (BioGRID) [PMID 34185411]; FOXC1 (BioGRID) [PMID 34551306]; FOXD1 (BIND) [PMID 15893730]; FST (BIND) [PMID 15893730]; GALNT10 (BIND) [PMID 15893730]; GLRX (BIND) [PMID 15893730]; GLUL (BioGRID) [PMID 35271311]; GNL3 (BioGRID) [PMID 35271311]; GTF2A1L (HPRD) [PMID 9482861]; GTF3C1 (BioGRID/HPRD) [PMID 9660958, 35831314]; GTF3C2 (BioGRID/HPRD) [PMID 9660958, 35831314]; GTF3C3 (BioGRID) [PMID 35831314]; GTF3C4 (BioGRID) [PMID 35831314]; GTF3C5 (BioGRID) [PMID 35831314].
SUB1 interacts with H2BC10 (BioGRID) [PMID 34079125]; H2BC21 (BioGRID) [PMID 35271311]; H2BC4 (BioGRID) [PMID 34079125]; H2BC6 (BioGRID) [PMID 34079125]; H2BC7 (BioGRID) [PMID 34079125]; H2BC8 (BioGRID) [PMID 34079125]; H3-3A (BioGRID) [PMID 36089195]; H3-3B (BioGRID) [PMID 36089195]; H4C1 (BioGRID) [PMID 30804502]; H4C11 (BioGRID) [PMID 30804502]; H4C12 (BioGRID) [PMID 30804502]; H4C13 (BioGRID) [PMID 30804502]; H4C14 (BioGRID) [PMID 30804502]; H4C15 (BioGRID) [PMID 30804502]; H4C16 (BioGRID) [PMID 30804502]; H4C2 (BioGRID) [PMID 30804502]; H4C3 (BioGRID) [PMID 30804502]; H4C4 (BioGRID) [PMID 30804502]; H4C5 (BioGRID) [PMID 30804502]; H4C6 (BioGRID) [PMID 30804502]; H4C8 (BioGRID) [PMID 30804502]; H4C9 (BioGRID) [PMID 30804502]; HAVCR1 (BIND) [PMID 15893730]; HDAC3 (BIND) [PMID 15893730]; HDGF (IntAct/BioGRID) [PMID 21907836].
SUB1 interacts with HNF4A (BioGRID/HPRD) [PMID 9792714, 11741883]; HNRNPL (BioGRID) [PMID 35271311]; HSF1 (HPRD) [PMID 11005381]; HSPA5 (BioGRID) [PMID 26344197]; HSPA8 (BioGRID) [PMID 32687490, 35831314]; HUWE1 (BioGRID) [PMID 25147182]; IL3 (BIND) [PMID 15893730]; IL4 (BIND) [PMID 15893730]; IL5 (BIND) [PMID 15893730]; IL9 (BIND) [PMID 15893730]; ILF3 (BioGRID) [PMID 35271311]; IRAK2 (IntAct/BioGRID) [PMID 32707033]; IRF1 (BIND) [PMID 15893730]; ITFG1 (BioGRID) [PMID 25437307]; KPNA1 (BioGRID) [PMID 26344197]; LAMP2 (BioGRID) [PMID 22939629]; LRRK2 (BioGRID) [PMID 31046837]; MAP2K2 (IntAct/BioGRID) [PMID 32707033]; MAP3K1 (BIND) [PMID 15893730]; MAP3K7 (IntAct/BioGRID) [PMID 32707033]; MAPT (IntAct) [PMID 35063084]; MATR3 (BioGRID) [PMID 26344197]; MCM2 (BioGRID) [PMID 25963833]; METTL14 (IntAct/BioGRID) [PMID 29507755]; MINK1 (BioGRID) [PMID 35271311].
SUB1 interacts with MKNK1 (BioGRID) [PMID 35271311]; MMGT1 (BioGRID) [PMID 27342126]; MSX2 (BIND) [PMID 15893730]; MTA2 (BioGRID) [PMID 35831314]; MYC (BioGRID) [PMID 35013218]; MYCN (BioGRID) [PMID 35013218]; MYLK4 (IntAct/BioGRID) [PMID 32707033]; NAA15 (BioGRID) [PMID 35831314]; NAA40 (BioGRID) [PMID 33916271]; NACA (BioGRID) [PMID 26344197]; NCBP1 (IntAct) [PMID 32960270]; NEK7 (IntAct/BioGRID) [PMID 32707033]; NFX1 (BioGRID) [PMID 31059266]; NFYA (HPRD) [PMID 9660784]; NFYB (HPRD) [PMID 9660784]; NFYC (HPRD) [PMID 9660784]; NHP2 (BioGRID) [PMID 35271311]; NOLC1 (BioGRID) [PMID 26344197]; NOP10 (BioGRID) [PMID 35271311]; NOP56 (BioGRID) [PMID 34079125]; NPM1 (BIND) [PMID 15893730]; NR2C2 (BioGRID) [PMID 30463901]; NSD2 (BioGRID) [PMID 31248990]; OPTN (BioGRID) [PMID 30833792]; OTUD5 (BioGRID) [PMID 30508113].
SUB1 interacts with OVOL2 (BioGRID) [PMID 35896951]; P4HA2 (BIND) [PMID 15893730]; PABIR3 (IntAct) [PMID 32814053]; PAK4 (IntAct/BioGRID) [PMID 29100370, 35271311]; PARP1 (BioGRID) [PMID 34079125, 35831314]; PBK (BioGRID) [PMID 35271311]; PCDHGA7 (BIND) [PMID 15893730]; PCNA (HPRD) [PMID 11313979]; PDLIM4 (BIND) [PMID 15893730]; PIH1D1 (BioGRID) [PMID 28515276]; PIM2 (IntAct/BioGRID) [PMID 32707033]; PINX1 (IntAct) [PMID 17353931]; POLR2A (BioGRID) [PMID 10024883]; POLR2B (BioGRID) [PMID 10024883]; POLR3C (BioGRID) [PMID 26344197]; POU2AF1 (BioGRID/HPRD) [PMID 9632764]; POU4F3 (BIND) [PMID 15893730]; PPP4R3A (BioGRID) [PMID 35831314]; PRCC (IntAct/BioGRID) [PMID 27173435]; PRKAA1 (BioGRID) [PMID 35271311]; PRKCZ (IntAct/BioGRID) [PMID 32707033]; PRKD2 (BioGRID) [PMID 35271311]; PRKDC (BioGRID) [PMID 35831314]; PRP4K (BioGRID) [PMID 35271311]; PSIP1 (BioGRID) [PMID 9885563].
SUB1 interacts with PTK7 (BioGRID) [PMID 35271311]; RAB27A (IntAct/BioGRID) [PMID 30833792]; RAB3GAP1 (BioGRID) [PMID 35831314]; RAD18 (BioGRID) [PMID 31076518]; RAD50 (BIND) [PMID 15893730]; RANBP2 (BioGRID) [PMID 35271311]; RANGAP1 (BioGRID) [PMID 26344197]; RBM14 (BioGRID) [PMID 35831314]; RCOR1 (BioGRID) [PMID 20080105]; RELA (BioGRID) [PMID 35831314]; REST (BioGRID) [PMID 20080105]; RHOBTB3 (BIND) [PMID 15893730]; RIGI (BioGRID) [PMID 32513696]; RIN3 (IntAct/BioGRID) [PMID 31413325, 32552912]; RO60 (BioGRID) [PMID 26344197]; RPL11 (BioGRID) [PMID 35073964, 35271311]; RPL18A (BioGRID) [PMID 22939629]; RPL5 (BioGRID) [PMID 35271311]; RPN2 (BioGRID) [PMID 36168628]; RPS27A (BioGRID) [PMID 35271311]; RPS6 (BioGRID) [PMID 34079125]; RPS6KB2 (IntAct/BioGRID) [PMID 32707033]; RSL1D1 (BioGRID) [PMID 35271311]; SARNP (IntAct/BioGRID) [PMID 27173435]; SART1 (BioGRID) [PMID 26344197].
SUB1 interacts with SBNO1 (BioGRID) [PMID 26344197]; SCYL2 (IntAct/BioGRID) [PMID 27173435]; SDCBP (IntAct/BioGRID) [PMID 32296183]; SEPTIN7 (IntAct/BioGRID) [PMID 27173435]; SET (BioGRID) [PMID 26344197]; SFN (BioGRID) [PMID 17361185]; SH3GLB1 (IntAct/BioGRID) [PMID 27173435]; SHLD3 (IntAct) [PMID 29656893]; SLC22A4 (BIND) [PMID 15893730]; SLC22A5 (BIND) [PMID 15893730]; SLK (IntAct/BioGRID) [PMID 32707033]; SMAD2 (BioGRID) [PMID 35831314]; SMAD3 (BioGRID) [PMID 35831314]; SMC1A (BioGRID) [PMID 35271311]; SMC2 (BioGRID) [PMID 35831314]; SMURF1 (BioGRID) [PMID 23184937]; SNCA (IntAct/BioGRID) [PMID 31980649]; SP1 (BioGRID) [PMID 9885563, 23825960]; SP3 (BioGRID) [PMID 23825960]; SRRM2 (BioGRID) [PMID 26344197]; SRSF1 (BioGRID) [PMID 26344197]; SRSF2 (BioGRID) [PMID 26344197]; SRSF6 (BioGRID) [PMID 26344197]; SSB (BioGRID) [PMID 35271311]; SSRP1 (BioGRID) [PMID 35271311].
SUB1 interacts with ST13 (BioGRID) [PMID 26344197]; STK24 (BioGRID) [PMID 35831314]; STON1 (HPRD) [PMID 9482861]; SUPT5H (BioGRID) [PMID 26344197]; TAF1 (HPRD) [PMID 9482861]; TAF7 (BIND) [PMID 15893730]; TAGLN (IntAct) [PMID 32774160]; TBP (HPRD) [PMID 9482861]; TCF7 (BIND) [PMID 15893730]; TET2 (BioGRID) [PMID 29735542]; TMEM63B (BioGRID) [PMID 35271311]; TMPO (BioGRID) [PMID 28902428]; TNIP2 (BioGRID) [PMID 27609421]; TOP1 (BioGRID) [PMID 35831314]; TOP3B (IntAct/BioGRID) [PMID 24981860]; TP53 (BioGRID) [PMID 17785449]; TP53BP1 (BioGRID) [PMID 26344197]; TPM2 (BioGRID) [PMID 26344197]; TRIB3 (IntAct/BioGRID) [PMID 32707033]; TRIM25 (BioGRID) [PMID 29117863]; TRIM37 (BioGRID) [PMID 33194618]; TRIM67 (BioGRID) [PMID 36215168]; TSR1 (BioGRID) [PMID 26344197, 35831314]; UBA52 (BioGRID) [PMID 35271311]; UBB (BioGRID) [PMID 35271311].
SUB1 interacts with UBC (BioGRID) [PMID 35271311]; UBE2O (BioGRID) [PMID 36273042]; UBR5 (BioGRID) [PMID 27647897, 31365120]; UFL1 (BioGRID) [PMID 32807901]; UNC45A (BioGRID) [PMID 35831314]; UNK (BioGRID) [PMID 25737280]; VPS8 (BioGRID) [PMID 35271311]; WDR5 (BioGRID) [PMID 33022573]; WTAP (IntAct/BioGRID) [PMID 29507755]; XPO1 (BioGRID) [PMID 35271311]; XRCC6 (BioGRID) [PMID 30585729, 35831314]; YWHAG (BioGRID) [PMID 35831314]; YWHAH (IntAct/BioGRID) [PMID 36931259]; ZC3H18 (BioGRID) [PMID 29298432]; ZNF330 (BioGRID) [PMID 34079125]; ZNF366 (BIND) [PMID 15893730].
SUB1 is in a complex with GTF3C1 (CORUM) [PMID 9660958]; GTF3C2 (CORUM) [PMID 9660958]; GTF3C3 (CORUM) [PMID 9660958]; GTF3C4 (CORUM) [PMID 9660958]; GTF3C5 (CORUM) [PMID 9660958]; HNF4A (CORUM) [PMID 17317687]; TOP1 (CORUM) [PMID 9660958].